# MGEA5

Organism: Homo sapiens
Source: Harmonizome dataset Pathway Commons Protein-Protein Interactions
Set type: interacting protein
Association: protein-protein associations from low-throughput or high-throughput protein-protein interaction data
Measurement: association by data aggregation

meningioma expressed antigen 5 (hyaluronidase). The dynamic modification of cytoplasmic and nuclear proteins by O-linked N-acetylglucosamine (O-GlcNAc) addition and removal on serine and threonine residues is catalyzed by OGT (MIM 300255), which adds O-GlcNAc, and MGEA5, a glycosidase that removes O-GlcNAc modifications (Gao et al., 2001 [PubMed 11148210]).[supplied by OMIM, Mar 2008] (NCBI Entrez Gene Database, 10724)

Genes (94):
A2M ALYREF BCLAF1 BMI1 C6 CAMK2D CAP1 CBX8 CDC37 CEP192 CHAMP1 CSNK2A1 CSNK2B CYLD DGKZ DHX9 DIMT1 ELAVL1 EP300 ESCO2 FBL FKBP4 FKBP5 GSK3B GTPBP4
H2AC4 H2BC1 H2BC3 H4C6 HAP1 HLF HMGN5 HNF4A HSP90AA1 IGF2BP1 IGF2BP2 IGF2BP3 ILF2 ILF3 KIF20B KRI1 KRR1 LIG3 LTV1 MAGED2 MAST1 MAX MCM3 MDM2 MOV10
MYC MYO6 NBN NFIL3 NOP2 NPM1 NRF1 NUCLEOLIN NUDCD3 OGT PAXIP1 PCGF1 PCGF2 PCGF3 PCGF5 PCGF6 PDCD11 PHC2 PPAN PSEN2 PUM3 RACK1 RING1 RNF2 RNF32
SETD2 SIN3A SPAG5 SPAG9 SPATA2 SPATA2L STAU1 TAF1 TPM1 TPM3 TSR1 UBC UBR1 YBX1 YBX3 YTHDC2 ZCCHC3 ZFR ZNF717

Link: http://www.ncbi.nlm.nih.gov/gene/10724
